Transcription factor: KLF9 (KLF transcription factor 9) (part 1 of 7)
Species: Homo sapiens
Database: UniBind robust binding sites
Method: ChIP-seq peaks with a well-placed motif match, within 1000 bases of a transcription start site; from most of the collection's experiments

Genes with a site, most supported first (19603):
FAM41C, NOC2L, PLEKHN1, ISG15, AL645608.1, AGRN, LOC100288175, C1orf159, INTS11, CPTP, DVL1, VWA1, ATAD3B, ATAD3A, MIB2, AL691432.2, NADK, GNB1, GNB1-DT, TMEM52, PRKCZ, FAAP20, LOC124903824, MORN1, RER1,
PEX10, MEGF6, TPRG1L, AL513320.1, TP73, SMIM1, LINC01134, KCNAB2, NPHP4, RPL22, ACOT7, AL031848.2, KLHL21, PHF13, THAP3, CAMTA1, VAMP3, PER3, ENO1, ENO1-AS1, GPR157, TMEM201, CLSTN1, CTNNBIP1, LZIC,
NMNAT1, AL357140.2, RBP7, PGD, TARDBP, UBIAD1, MAD2L2, MTHFR, CLCN6, PLOD1, MFN2, AL096840.2, MIIP, FHAD1, EFHD2, LOC124903852, CASP9, DDI2, ENSG00000291077, CPLANE2, FBXO42, NECAP2, CROCCP3, ATP13A2, ENSG00000288636,
SDHB, RCC2, ARHGEF10L, IFFO2, UBR4, EMC1-AS1, CAPZB, TMCO4, PINK1, MIR6084, HP1BP3, NBPF3, CDC42, ENSG00000285752, ZBTB40, C1QC, EPHB2, HNRNPR, ZNF436, ZNF436-AS1, ASAP3, ID3, ELOA, LYPLA2, GALE,
HMGCL, SRSF10, CLIC4, RSRP1, AL031432.3, TMEM50A, ENSG00000259984, RHCE, MACO1, LDLRAP1, MAN1C1, MTFR1L, AL020996.1, AUNIP, AL033528.2, PAQR7, STMN1, MIR3917, PDIK1L, DHDDS, HMGN2, ENSG00000289452, PIGV, GPN2, TENT5B,
TMEM222, GPR3, WASF2, AHDC1, FAM76A, AL020997.5, XKR8, AL512288.1, EYA3, SESN2, PHACTR4, TRNAU1AP, SNHG12, SNORA16A, YTHDF2, ENSG00000289291, MECR, MATN1-AS1, AL354919.2, PTP4A2, LOC128031832, KHDRBS1, TMEM39B, AL445248.1, TXLNA,
EIF3I, TMEM234, HDAC1, AL109945.1, BSDC1, ENSG00000254553, ZBTB8B, SYNC, NHSL3, RNF19B, AK2, AZIN2, TRIM62, ZMYM6, ZMYM1, ENSG00000271741, ZMYM4, CLSPN, AGO4, AGO1, AGO3, ADPRS, TRAPPC3, THRAP3, MNMIP1,
EVA1B, STK40, ZC3H12A, LITATS1, MEAF6, SNIP1, EPHA10, MANEAL, UTP11, POU3F1, MIR3659HG, RRAGC, RRAGC-DT, MYCBP, PABPC4, MYCL, MFSD2A, CAP1, SMAP2, ZFP69B, ZFP69B-DT, EXO5, ENSG00000238287, RIMS3, NFYC,
ENSG00000272145, SCMH1, AC093151.8, SCMH1-DT, ENSG00000204060, ENSG00000287587, ZMYND12, PPCS, YBX1, P3H1, C1orf50, ENSG00000283580, ERMAP, SVBP, SLC2A1, SLC2A1-DT, EBNA1BP2, CFAP57, MIR6733, AL139289.3, ENSG00000236200, ST3GAL3, B4GALT2, CCDC24, LOC107984948,
DMAP1, TMEM53, ARMH1, RPS8, SNORD46, AL592166.1, SNORD55, PLK3, EIF2B3, UROD, HECTD3, LINC01144, TOE1, MUTYH, TESK2, ENSG00000288208, PRDX1, AKR1A1, NASP, ENSG00000289407, GPBP1L1, POMGNT1, RAD54L, FAAH, MKNK1,
EFCAB14, FAF1, CDKN2C, ENSG00000290102, RNF11, OSBPL9, NRDC, ENSG00000224680, ORC1, PRPF38A, COA7, ZYG11A, SCP2, AL355483.1, GLIS1, YIPF1, IFT25, LRRC42, TTC4, PARS2, USP24, JUN, ENSG00000290013, LOC101926907, CYP2J2,
PATJ, ENSG00000271200, USP1, LINC00466, FOXD3, FOXD3-AS1, PGM1, CACHD1, JAK1, ENSG00000288804, LEPR, LEPROT, MIER1, SERBP1, GADD45A, GNG12, GNG12-AS1, PTGER3, ENSG00000235079, ACADM, ENSG00000230863, FUBP1, SPATA1, GNG5, SSX2IP,
MCOLN2, C1orf52, BCL10, ENSG00000223653, DDAH1, PKN2, PKN2-AS1, ENSG00000225446, LINC02609, BTBD8, EVI5, DIPK1A, ENSG00000289544, TMED5, CCDC18, BCAR3, ARHGAP29-AS1, TLCD4, TLCD4-RWDD3, SLC35A3, AC118553.1, ENSG00000283761, CDC14A, EXTL2, SLC30A7,
PRMT6, SLC25A24, AL359258.2, ENSG00000280186, EEIG2, STXBP3, GPSM2, CLCC1, SARS1, PSRC1, ATXN7L2, CYB561D1, GNAI3, ENSG00000290117, AMPD2, GNAT2, GSTM3, AHCYL1, STRIP1, LOC105378895, KCNC4, RBM15, RBM15-AS1, LAMTOR5, LAMTOR5-AS1,
LRIF1, AL360270.3, CEPT1, DRAM2, WDR77, ATP5PB, RAP1A, LOC101928718, DDX20, KCND3, LINC01750, CTTNBP2NL, MOV10, RHOC, PPM1J, ENSG00000261595, MAGI3, DENND2C, NRAS, CSDE1, ATP1A1, IGSF3, PTGFRN, AL157904.1, TTF2,
CD101-AS1, TRIM45, MAN1A2, TENT5C, TENT5C-DT, WDR3, GDAP2, NBPF20, NUDT17, PIAS3, PEX11B, GNRHR2, LIX1L-AS1, RBM8A, ENSG00000280778, ENSG00000289565, NBPF12, PRKAB2, ENSG00000180867, AC242426.2, NBPF11, H2AC20, H2BC21, SF3B4, VPS45,
ENSG00000285184, CIART, ENSG00000289041, RPRD2, ENSG00000289457, ENSG00000203804, SETDB1, PRUNE1, MINDY1, C1orf56, TIPE2, VPS72, ZNF687, ZNF687-AS1, PI4KB, AL391069.3, SELENBP1, CGN, TUFT1, AL365436.2, SNX27, CELF3, S100A10, S100A11, S100A4,
S100A2, CHTOP, ENSG00000271853, AL162258.2, SNAPIN, GATAD2B, LOC101928059, SLC39A1, AL358472.4, TPM3, UBAP2L, LTAP1, HAX1, ATP8B2, UBE2Q1, PYGO2, ENSG00000271380, SHC1, CKS1B, ADAM15, EFNA4, EFNA4-EFNA3, SLC50A1, KRTCAP2, MTX1,
RUSC1, RUSC1-AS1, RIT1, ARHGEF2, ARHGEF2-AS2, UBQLN4, PMF1, PMF1-BGLAP, TMEM79, MIR9-1HG, MEF2D, IQGAP3, ARHGEF11, AIM2, SNHG28, LOC124904434, IGSF9, IGSF8, PEA15, PEX19, F11R, TSTD1, ENSG00000270149, PFDN2, NIT1,
DEDD, PPOX, ENSG00000290115, B4GALT3, ENSG00000289141, FCGR2A, UAP1, ENSG00000259788, NUF2, RGS5, LOC127814295, MGST3, ALDH9A1, ENSG00000215838, FAM78B, POGK, TADA1, POU2F1, ENSG00000272205, CREG1, GPR161, TIPRL, SFT2D2, ATP1B1, BLZF1,
NME7, GORAB, GORAB-AS1, VAMP4, SUCO, PRDX6, PRDX6-AS1, ZBTB37, GAS5, RC3H1, RC3H1-DT, RABGAP1L, RABGAP1L-DT, CACYBP, LOC105371622, KIAA0040, RASAL2, RASAL2-AS1, C1orf220, RALGPS2, ENSG00000273062, ENSG00000289432, FAM20B, ABL2, SOAT1,
QSOX1, LHX4, STX6, IER5, ENSG00000289589, DHX9, ENSG00000287808, NMNAT2, C1orf21, C1orf21-DT, RNF2, SWT1, TRMT1L, IVNS1ABP, ENSG00000273004, TPR, ODR4, RO60, UCHL5, DENND1B, NEK7, DDX59, DDX59-AS1, PHLDA3, NAV1,
KDM5B, ENSG00000228288, AC098934.4, ACTG1P25, ENSG00000291234, ADIPOR1, CYB5R1, PPFIA4, ATP2B4, SOX13, AL592146.2, ETNK2, PIK3C2B, DSTYK, NUAK2, BLACAT1, ELK4, SLC45A3, NUCKS1, DYRK3, DYRK3-AS1, MAPKAPK2, YOD1, PFKFB2, CD55,
CD46, ENSG00000203709, C1orf74, UTP25, ENSG00000203706, SLC30A1, AC092803.4, AC092803.1, NSL1, TATDN3, SMYD2, IARS2, DUSP10, TAF1A, TAF1A-AS1, BROX, DISP1, TLR5, LOC124904522, ENAH, H3-3A, ENSG00000272562, LINC01703, ACBD3, CDC42BPA,
SNAP47, LOC105373289, C1orf35, MRPL55, GUK1, IBA57, OBSCN-AS1, CCSAP, C1orf198, ENSG00000223393, FAM89A, NTPCR, MAP3K21, ENSG00000289057, ERO1B, MAP1LC3C, ADSS2, COX20, BX323046.2, ENSG00000290683, GTPBP4, AL359878.1, WDR37, IDI1, PFKP,
PITRM1, NET1, TASOR2, ANKRD16, FBH1, PFKFB3, PFKFB3-AS1, KIN, ATP5F1C, UPF2, DHTKD1, SEC61A2, CCDC3, SEPHS1, ENSG00000289585, SUV39H2, ENSG00000272853, ACBD7, NMT2, PTER, RSU1, LOC105376435, HACD1, NSUN6, ENSG00000231920,
NEBL, LINC02643, MIR1915, MIR1915HG, AL358780.1, MLLT10, DNAJC1, COMMD3, COMMD3-BMI1, BMI1, MSRB2, ENSG00000286924, OTUD1, AL512603.2, ENKUR, THNSL1, ABI1, MASTL, YME1L1, ACBD5, MPP7, ENSG00000282996, JCAD, ENSG00000289874, MAP3K8,
ZNF438, AL359546.1, LOC124906892, ENSG00000289412, ARHGAP12, KIF5B, CREM, AL392046.1, CCNY, ENSG00000271335, MIR4683, ENSG00000287528, HNRNPF, ZNF487, ZNF239, RASSF4, TMEM72-AS1, AL353801.3, ZFAND4, ZNF488, MAPK8, ARHGAP22, OGDHL, ENSG00000226200, CISD1,
TFAM, CCDC6, RHOBTB1, LINC00845, RTKN2, NRBF2, JMJD1C, JMJD1C-AS1, AC022387.2, HERC4, RUFY2, STOX1, KIFBP, VPS26A, HK1, TSPAN15, FAM241B, COL13A1, SAR1A, PPA1, EIF4EBP2, PCBD1, SLC29A3, ASCC1, ANAPC16,
DDIT4, DDIT4-AS1, MICU1, DNAJC9, DNAJC9-AS1, ENSG00000288559, MRPS16, ENSG00000227540, ANXA7, PPP3CB, PPP3CB-AS1, USP54, AC073389.1, SEC24C, LOC124902453, POFUT4, ENSG00000279689, CHCHD1, ENSG00000288823, NDST2, ENSG00000272916, CAMK2G, VCL, ADK, AP3M1,
KAT6B, SAMD8, VDAC2, COMTD1, ZNF503-AS2, ENSG00000272692, AC010997.5, RPS24, ZMIZ1-AS1, PPIF, ZCCHC24, TMEM254, ENSG00000230091, ANXA11, PRXL2A, TSPAN14, GLUD1, MINPP1, MIR4678, ENSG00000286445, AL138767.1, PAPSS2, ATAD1, CFL1P1, PTEN,
IFIT1, PANK1, PCGF5, EXOC6, MYOF, CEP55, SORBS1, ALDH18A1, PIK3AP1, FRAT1, FRAT2, ENSG00000225850, RRP12, AL355490.2, MMS19, UBTD1, PI4K2A, AVPI1, R3HCC1L, CNNM1, GOT1, GOT1-DT, SLC25A28, ENSG00000260475, DNMBP,
ERLIN1, BLOC1S2, SCD, ENSG00000231188, HIF1AN, SLF2, AL138762.1, MRPL43, TWNK, LZTS2, FBXW4, AC010789.2, NPM3, ARMH3, LDB1, PPRC1, NOLC1, PITX3, NFKB2, PSD, FBXL15, ACTR1A, TRIM8, ARL3, SFXN2,
ENSG00000166272, CNNM2, LOC107984265, NT5C2, TAF5, SH3PXD2A, CFAP43, CFAP58, CFAP58-DT, XPNPEP1, ADD3-AS1, ADD3, MXI1, SMNDC1, PDCD4, ENSG00000203497, SHOC2, BBIP1, GPAM, TCF7L2, NHLRC2, DCLRE1A, ADRB1, SHTN1, AC023283.1,
CACUL1, DENND10, SFXN4, PRDX3, RGS10, INPP5F, FGFR2, ATE1, ENSG00000226864, PSTK, IKZF5, ACADSB, OAT, LHPP, CTBP2, DOCK1, MKI67, C10orf143, GLRX3, PPP2R2D, ENSG00000235010, DPYSL4, STK32C, LRRC27, INPP5A,
ADGRA1, TUBGCP2, ZNF511, ZNF511-PRAP1, ECHS1, PAOX, MTG1, BET1L, RIC8A, SIRT3, PSMD13, SLC25A22, PIDD1, PNPLA2, CD151, CHID1, CD81, CD81-AS1, SMPD1, PPFIBP2, SYT9-AS1, TMEM9B, ENSG00000254860, TMEM41B, WEE1,
SWAP70, SBF2-AS1, SBF2, CTR9, MICAL2, TEAD1, BTBD10, AC021269.3, COPB1, PLEKHA7, SERGEF, HPS5, GTF2H1, LDHA, UEVLD, SPTY2D1, TMEM86A, ZDHHC13, E2F8, PRMT3, SVIP, AC006299.1, KIF18A, METTL15, TCP11L1,
CSTF3, CSTF3-DT, HIPK3, C11orf91, CD59, FBXO3, LINC02722, CAPRIN1, ABTB2, PDHX, APIP, TRIM44, LDLRAD3, API5, TTC17, AC087276.2, EXT2, CD82, CHST1, SLC35C1, CRY2, PEX16, LARGE2, PHF21A, AC116021.1,
ENSG00000289990, CREB3L1, MDK, ATG13, HARBI1, ZNF408, ARHGAP1, ARFGAP2, PACSIN3, DDB2, NR1H3, ACP2, SLC39A13, SLC39A13-AS1, PSMC3, CELF1, MTCH2, NUP160, PTPRJ, CNOT12, AP000781.1, UBE2L6, CLP1, MED19, TMX2,
TMX2-CTNND1, PATL1, CCDC86, AP000777.2, VPS37C, TKFC, DDB1, TMEM138, CYB561A3, TMEM216, CPSF7, SDHAF2, ENSG00000256591, LOC101927495, TMEM258, FEN1, MIR611, FADS2, FADS1, FADS3, RAB3IL1, FTH1, ENSG00000279491, INCENP, AP002793.1,
EEF1G, ENSG00000289562, MTA2, ROM1, EML3, B3GAT3, GANAB, UQCC3, LBHD1, BSCL2, HNRNPUL2, TTC9C, TAF6L, AP001160.2, TMEM223, MIR6514, NXF1, STX5, STX5-DT, TEX54, RTN3, MARK2, COX8A, ENSG00000256100, TRPT1,
NUDT22, DNAJC4, VEGFB, AP001453.1, PPP1R14B, PPP1R14B-AS1, ESRRA, MIR7155, RPS6KA4, RASGRP2, MAP4K2, MEN1, EHD1, ATG2A, PPP2R5B, ARL2, ARL2-SNX15, SNX15, SAC3D1, CDCA5, ZFPL1, VPS51, TM7SF2, AP003068.1, SYVN1,
CDC42EP2, LOC105369344, TIGD3, ENSG00000289231, NEAT1, MALAT1, LTBP3, ZNRD2, ENSG00000260233, FAM89B, PCNX3, RELA, RELA-DT, KAT5, CFL1, EFEMP2, FIBP, FOSL1, DRAP1, C11orf68, SART1, BANF1, EIF1AD, GAL3ST3, PACS1,
AP006287.2, KLC2, LOC124902694, RAB1B, ENSG00000254762, AP001107.3, SLC29A2, PELI3, DPP3, ENSG00000255517, BBS1, RBM14, RBM14-RBM4, RBM4B, SPTBN2, TOP6BL, RCE1, LRFN4, PC, SYT12, KDM2A, ANKRD13D, SSH3, POLD4, AP003419.2,
RAD9A, PPP1CA, CORO1B, TMEM134, AIP, CDK2AP2, ENSG00000289343, NUDT8, UNC93B1, C11orf24, LOC105369363, TESMIN, CCND1, LTO1, PPFIA1, ENSG00000289074, CTTN, ENSG00000246889, DHCR7, DHCR7-DT, NADSYN1, FAM86C1P, ENSG00000291186, NUMA1, LRRC51,
LRTOMT, CLPB, ARAP1, ATG16L2, FCHSD2, P2RY2, LOC124902709, ARHGEF17, RELT, FAM168A, PLEKHB1, MRPL48, PAAF1, COA4, UCP2, AP003717.4, AP001372.1, PGM2L1, AP001085.1, MIR548AL, LIPT2, LIPT2-AS1, RNF169, ARRB1, GDPD5,
UVRAG, ENSG00000255507, THAP12, GVQW3, EMSY, EMSY-DT, LRRC32, TSKU, TSKU-AS1, ACER3, CAPN5, RSF1, AAMDC, INTS4, USP35, KCTD21, GAB2, PRCP, PCF11, CCDC90B, ENSG00000255234, DLG2, TMEM126B, CREBZF, CTSC,
LOC101929174, MED17, PANX1, FUT4, CWC15, KDM4D, CCDC82, JRKL, YAP1, YAP1-DT, DCUN1D5, SLC35F2, RDX, FDX1, SIK2, CFAP68, FDXACB1, ENSG00000258529, LINC02762, ZW10, ZPR1, PAFAH1B2, ENSG00000254678, KMT2A, ARCN1,
BCL9L, RN7SL688P, SLC37A4, HYOU1, VPS11, LOC124902769, DPAGT1, ENSG00000289124, CBL, USP2-AS1, USP2, SC5D, JHY, ZNF202, ENSG00000290080, MSANTD2, MSANTD2-AS1, CCDC15, CCDC15-DT, HYLS1, ST3GAL4, GSEC, ETS1, NFRKB, APLP2,
AP000911.1, SLC6A12-AS1, B4GALNT3, WNK1, ERC1, AC004803.1, ENSG00000256902, FKBP4, ENSG00000256030, ITFG2-AS1, FOXM1, RHNO1, TULP3, TSPAN9, AC005865.2, ENSG00000291189, AKAP3, NDUFA9, ENSG00000255639, CD9, SCNN1A, VAMP1, MRPL51, NCAPD2, NOP2,
CHD4, ENSG00000285238, LPAR5, ING4, AC125494.1, ZNF384, ENSG00000289303, COPS7A, ENSG00000288814, MLF2, CDCA3, USP5, LRRC23, ENSG00000111671, RPL13P5, LPCAT3, PEX5, AC018653.1, FOXJ2, RIMKLB, M6PR, LOC105369728, ENSG00000291107, MAGOHB, STYK1,
BORCS5, LOH12CR2, CREBL2, GPRC5A, HEBP1, HTR7P1, AC023790.2, C2CD5, ENSG00000250166, ETNK1, ETNK1-DT, DNAI7, ETFRF1, KRAS, AC087239.1, ENSG00000289928, INTS13, FGFR1OP2, PPFIBP1, CCDC91, AC022364.1, ERGIC2, CAPRIN2, LINC00941, AC010198.1,
ETFBKMT, AMN1, AMN1-AS1, FGD4, AC087588.3, YARS2, PKP2, GXYLT1, TWF1, NELL2, SLC38A2, SLC38A4-AS1, RPAP3, ENSG00000257433, RAPGEF3, SLC48A1, TMEM106C, ENSG00000279840, SENP1, PFKM, ASB8, CACNB3, ARF3, ENSG00000272822, KMT2D,
ENSG00000258017, TUBA1A, TUBA1C, ENSG00000258101, C1QL4, AC020612.4, KCNH3, MCRS1, PRPF40B, NCKAP5L, BCDIN3D-AS1, RACGAP1, SMARCD1, GPD1, CERS5, LIMA1, LARP4, DIP2B, ATF1, SLC11A2, DAZAP2, SMAGP, SLC4A8, GALNT6, ACVR1B,
NR4A1, EIF4B, TNS2, TNS2-AS1, SPRYD3, IGFBP6, RARG, SLC61A1, ESPL1, MYG1, MYG1-AS1, AAAS, SP1, PCBP2, MAP3K12, ATF7, ATF7-NPFF, CALCOCO1, NFE2, ITGA7, BLOC1S1, ENSG00000258311, CD63, CD63-AS1, ORMDL2,
SARNP, PYM1, CDK2, PMEL, AC025162.1, ERBB3, RPL41, MYL6B, ANKRD52, CS, ENSG00000257303, STAT2, TIMELESS, SPRYD4, PTGES3, NAB2, LRP1, NXPH4, COXFA4L2, R3HDM2, R3HDM2-DT, ARHGAP9, MARS1, DDIT3, MIR616,
LOC128125814, DCTN2, PIP4K2C, OS9, AGAP2-AS1, CDK4, METTL1, EEF1AKMT3, ENSG00000257921, CTDSP2, USP15, MIR6125, MON2, MIRLET7IHG, AC048341.2, SRGAP1, KICS2, ENSG00000243024, TBK1, AC135279.4, RASSF3-AS1, RASSF3, TBC1D30, GNS, ENSG00000288591,
CAND1, SAXO6, RAP1B, ENSG00000289173, MDM2, FRS2, CCT2, MIR3913-1, MIR3913-2, RAB3IP, RAB3IP-DT, KCNMB4, ZFC3H1, THAP2, FAABTP, TPH2, PHLDA1, ENSG00000257839, NAP1L1, OSBPL8, ENSG00000257526, ZDHHC17, E2F7, PAWR, ENSG00000258048,
PPP1R12A, PPP1R12A-AS1, METTL25, CCDC59, TMTC2, AC091214.1, KITLG, LOC105369885, AC010201.3, ATP2B1, ATP2B1-AS1, EEA1, NUDT4, ENSG00000257252, UBE2N, VEZT, FGD6, CDK17, IKBIP, APAF1, ANKS1B, AC078916.1, BLTP3B, SCYL2, DEPDC4,
GAS2L3, DRAM1, NT5DC3, ENSG00000257327, GLT8D2, HCFC2, TXNRD1, SLC41A2, NOPCHAP1, APPL2, AC078874.1, C12orf75, TCP11L2, POLR3B, TMEM263, TMEM263-DT, MTERF2, CRY1, AC078929.1, PWP1, PRDM4, ENSG00000258072, FICD, LINC01498, ISCU,
CORO1C, UNG, KCTD10, UBE3B, IFT81, ATP2A2, ENSG00000289311, ANAPC7, GPN3, FAM216A, VPS29, RAD9B, ENSG00000278993, PPTC7, PPP1CC, PHETA1, LINC02356, SH2B3, ATXN2, ATXN2-AS, TMEM116, ERP29, TRAFD1, HECTD4, OAS3,
RASAL1, DDX54, RITA1, SLC8B1, PLBD2, RBM19, LINC00173, ENSG00000290033, FBXW8, FBXO21, WSB2, VSIG10, PEBP1, SUDS3, LOC124903031, PRKAB1, PRKAB1-AS1, BICDL1, RAB35, RAB35-AS1, PXN, COX6A1, ENSG00000111780, DYNLL1, NRAV,
RNF10, LOC128071547, CABP1, CABP1-DT, MLEC, ACADS, SPPL3, ENSG00000286493, P2RX4, CAMKK2, RNF34, KDM2B, ORAI1, ENSG00000286586, TMEM120B, AC084018.1, MLXIP, B3GNT4, DIABLO, RSRC2, KNTC1, DENR, HIP1R, ABCB9, OGFOD2,
ENSG00000256028, ARL6IP4, SBNO1, SBNO1-AS1, MIR8072, KMT5A, ATP6V0A2, ENSG00000178882, NCOR2, SCARB1, AACS, SLC15A4, STX2, RAN, SFSWAP, ULK1, ENSG00000279283, EP400, EP400P1, AC138466.1, LINC02361, FBRSL1, AC131212.1, PGAM5, GOLGA3,
MPHOSPH8, GJA3, IFT88, LOC105370103, SKA3, MRPL57, MIPEPP3, LOC101928764, ZDHHC20, MICU2, SACS, TNFRSF19, SPATA13, ATP12A, CPAP, WASF3, USP12, ENSG00000230641, RPL21, ENSG00000234772, ENSG00000275294, MTIF3, ENSG00000289827, ENSG00000186184, PAN3,
SLC46A3, SLC7A1, UBL3, ENSG00000289302, ENSG00000225039, UBE2L5, HMGB1, USPL1, FRY, AL138708.1, BRCA2, ZAR1L, NBEA, SUPT20H, UFM1, LINC00571, COG6, FOXO1, MRPS31, SLC25A15, SUGT1P3, ELF1, WBP4, NAA16, DGKH,
GTF2F2, TPT1, ENSG00000170919, SLC25A30, ENSG00000251015, COG3, ZC3H13, CPB2-AS1, RUBCNL, ESD, RB1, RB1-DT, FNDC3A, AL161421.1, EBPL, KPNA3, AL136301.1, SPRYD7, ENSG00000176124, DLEU2, ENSG00000275559, ENSG00000276089, AL158195.1, RNASEH2B, ENSG00000233672,
FAM124A, INTS6-AS1, INTS6, WDFY2, DHRS12, ENSG00000231856, ATP7B, ALG11, THSD1, CKAP2, CKAP2-DT, PCDH9, BORA, MZT1, KLF5, COMMD6, UCHL3, ENSG00000261553, FBXL3, MYCBP2-AS1, MYCBP2, LOC127898562, OBI1, RBM26, RBM26-AS1,
MIR17HG, GPC5, ABCC4, UGGT2, RAP2A, AL442067.3, IPO5, DOCK9, ENSG00000260992, TM9SF2, ENSG00000280734, CLYBL, PCCA, ENSG00000274605, TMTC4, ENSG00000289594, IRS2, RAB20, CARS2, ING1, ANKRD10, AL139384.2, ATP11A, MCF2L, CUL4A,
DCUN1D2, SLC9D1, GAS6, GAS6-DT, RASA3, CDC16, UPF3A, CHAMP1, OSGEP, APEX1, PIP4P1, PNP, ANG, RNASE4, ENSG00000259171, LOC101929718, NDRG2, ARHGEF40, SUPT16H, LOC107984643, CHD8, TOX4, RAB2B, DAD1, ABHD4,
AC243965.2, LRP10, AJUBA, ENSG00000258457, ENSG00000259132, CDH24, LOC105370705, ACIN1, C14orf119, RNF212B, BCL2L2, PPP1R3E, BCL2L2-PABPN1, AP1G2, NRL, PCK2, DCAF11, PSME1, EMC9, RNF31, PSME2, ENSG00000259529, IRF9, IPO4, AL136295.17,
GMPR2, NEDD8, NEDD8-MDP1, TINF2, ENSG00000289979, DHRS1, NOP9, G2E3, SCFD1, AP4S1, STRN3, HEATR5A, HEATR5A-DT, ARHGAP5, ENSG00000258655, RNU6-7, AL161665.2, SNX6, BAZ1A-AS1, SRP54, ENSG00000258704, ENSG00000151327, NFKBIA, MBIP, AL132857.1,
FOXA1, TTC6, SEC23A, SEC23A-AS1, FBXO33, LOC105370460, DORIP1, ENSG00000258633, FKBP3, RPL36AL, MGAT2, DNAAF2, POLE2, RN7SL2, AL627171.1, ENSG00000282885, VCPKMT, SOS2, L2HGDH, DMAC2L, SAV1, ENSG00000289866, NIN, PYGL, FRMD6,
ENSG00000258537, TXNDC16, GPR137C, ERO1A, STYX, GNPNAT1, GNPNAT1-DT, FERMT2, AL352979.4, AL365295.1, BMP4, CDKN3, GMFB, CGRRF1, GCH1, MAPK1IP1L, LGALS3, DLGAP5, KTN1, KTN1-AS1, PELI2, AL138995.1, NAA30, ARMH4, ACTR10,
ARID4A, PSMA3-AS1, TIMM9, KIAA0586, JKAMP, L3HYPDH, PCNX4, PCNX4-DT, SGPP1, ESR2, AL161756.1, MTHFD1, ENSG00000234911, HSPA2-AS1, HSPA2, MAX, FUT8, ENSG00000276116, PALS1, ARG2, VTI1B, RDH11, RAD51B, ZFP36L1, ACTN1,
ACTN1-DT, EXD2, MED6, PCNX1, AC004825.2, DCAF4, RBM25, ENSG00000258813, PSEN1, RIOX1, PNMA1, MIR4505, MIDEAS, ZNF410, COQ6, FAM161B, BBOF1, ENTPD5, ALDH6A1, LIN52, ABCD4, LTBP2, ACYP1, TMED10, AL691403.2,
AF111167.1, ENSG00000289340, ENSG00000259687, JDP2, ENSG00000259319, ENSG00000289918, FLVCR2, GPATCH2L, AC016526.4, ANGEL1, CIPC, ENSG00000259164, TMEM63C, SPTLC2, ADCK1, GTF2A1, GTF2A1-AS1, TTC8, EFCAB11, ENSG00000259053, KCNK13, CALM1, RPS6KA5, GPR68, CCDC88C,
CCDC88C-DT, ENSG00000258446, PPP4R3A, TRIP11, ATXN3, GOLGA5, CLMN, LINC02292, ATG2B, GSKIP, AK7, CCNK, SETD3, CCDC85C, AL160313.1, CYP46A1, EVL, DEGS2, YY1, WARS1, WDR25, ENSG00000289049, HSP90AA1, WDR20, MOK,
ZNF839, ANKRD9, RCOR1, CDC42BPB, ENSG00000289207, EIF5, BAG5, COA8, ENSG00000256500, KLC1, XRCC3, ZFYVE21, PPP1R13B, PPP1R13B-DT, ATP5MJ, KIF26A, ENSG00000258748, INF2, ADSS1, SIVA1, AKT1, ZBTB42, ENSG00000279140, CDCA4, JAG2,
NUDT14, ENSG00000257622, BRF1, PACS2, TEX22, CRIP2, TEDC1, NIPA1, NIPA2, SLC12A6, LPCAT4, GPR176, GPR176-DT, EIF2AK4, BMF, BUB1B, KNSTRN, BAHD1, GCHFR, DNAJC17, ZFYVE19, SPINT1, SPINT1-AS1, RHOV, ENSG00000274798,
VPS18, ENSG00000251161, DLL4, CHAC1, RTF1, ITPKA, MGA, JMJD7-PLA2G4B, JMJD7, AC020659.2, EHD4, TMEM87A, GANC, SNAP23, CDAN1, TTBK2, TMEM62, CCNDBP1, AC068724.1, LOC124903478, TP53BP1, MAP1A, ELL3, SERF2, SERINC4,
HYPK, WDR76, GOLM2, ENSG00000289277, EIF3J, EIF3J-DT, SHF, AC051619.8, SLC28A2-AS1, AC051619.11, DUT, DUT-AS1, SPPL2A, LYSMD2, TMOD3, MAPK6, MAPK6-DT, GNB5, ENSG00000259577, MYO5A, RAB27A, AC018926.2, DNAAF4, DNAAF4-CCPG1, MINDY2,
MINDY2-DT, RNF111, BNIP2, ENSG00000259238, ANXA2, TPM1, ENSG00000259498, LACTB, RAB8B, USP3, HERC1, SNX1, SNX22, CSNK1G1, OAZ2, PIF1, PLEKHO2, ENSG00000249240, SPG21, CLPX, PARP16, DENND4A, RAB11A, MAP2K1, ZWILCH,
RPL4, ENSG00000259347, AAGAB, IQCH, C15orf61, IQCH-AS1, CLN6, ENSG00000260007, FEM1B, ENSG00000260657, CORO2B, ANP32A, UACA, MYO9A, SENP8, PKM, CELF6, ENSG00000273025, ARIH1, ENSG00000261423, ADPGK, CD276, LOXL1-AS1, STOML1, PML,
AC100835.1, EDC3, ULK3, FAM219B, MAN2C1, ENSG00000260274, SIN3A, ENSG00000246877, LOC101929408, UBE2Q2, FBXO22, SCAPER, LINGO1, IDH3A, SKIC8, AC090607.5, CHRNB4, ADAMTS7, MORF4L1, ST20-MTHFS, ENSG00000288604, FAH, MESD, TLNRD1, EFL1,
SAXO2, AP3B2, BTBD1, MIR4515, HDGFL3, UBE2Q2P1, LINC00933, ZSCAN2, ENSG00000176700, ENSG00000291159, SEC11A, PDE8A, AKAP13, MIR7706, MFGE8, ABHD2, AC013565.3, POLG, POLG-DT, TICRR, WDR93, PEX11A, GDPGP1, CIB1, ENSG00000284626,
TTLL13, ENSG00000261147, NGRN, ENSG00000275674, ZNF774, IQGAP1, UNC45A, HDDC3, RCCD1, ENSG00000258384, ENSG00000259424, LYSMD4, SELENOS, SNRPA1, SNRPA1-DT, TM2D3, ENSG00000289028, POLR3K, SNRNP25, RHBDF1, MPG, FAM234A, AXIN1, PGAP6, RPL23AP5,
ENSG00000282907, RAB40C, METTL26, MCRIP2, STUB1, STUB1-DT, FBXL16, ENSG00000279255, HAGHL, CIAO3, RPUSD1, CHTF18, LMF1, CACNA1H, UBE2I, BAIAP3, TSR3, GNPTG, UNKL, UNKL-AS1, TELO2, JPT2, MRPS34, EME2, HAGH,
FAHD1, MSRB1, TBL3, ENSG00000277602, GFER, SYNGR3, AC005606.2, ZNF598, NHERF2, CASKIN1, PGP, E4F1, DNASE1L2, AC009065.1, ECI1, RNPS1, ENSG00000260778, CCNF, TEDC2, ENSG00000260874, TBC1D24, AMDHD2, CEMP1, MIR3178, ENSG00000215154,
LOC652276, ENSG00000260565, KCTD5, ENSG00000279901, ELOB, AC092117.1, LOC101929566, FLYWCH2, ENSG00000289222, KREMEN2, PAQR4, HCFC1R1, THOC6, LOC124900372, ZNF213-AS1, ZNF213, AC108134.2, ZNF174, ZSCAN32, NAA60, ENSG00000263212, IFT38, SLX4, DNASE1, TRAP1,
CREBBP, LOC105371062, LINC01569, TFAP4, UBALD1, NUDT16L1, DNAAF8, ANKS3, ZNF500, ROGDI, ENSG00000285952, UBN1, PPL, SEC14L5, EEF2KMT, AC026458.2, CARHSP1, CARHSP1-DT, HAPSTR1, EMP2, NUBP1, ENSG00000289073, DEXI, CLEC16A, SOCS1,
TXNDC11, ZC3H7A, AC010654.1, GSPT1, MIR193BHG, ARL6IP1, ENSG00000260342, SYT17, GDE1, KNOP1, IQCK, GPRC5B, THUMPD1, REXO5, ERI2, LYRM1, DCUN1D3, ABCA15P, ENSG00000291073, ENSG00000258186, METTL9, UQCRC2, AC092119.2, EEF2K, POLR3E,
CDR2, CDR2-DT, SCNN1G, SCNN1B, COG7, LOC124903667, GGA2, UBFD1, EARS2, ARHGAP17, ENSG00000260714, LINC02175, LCMT1, LCMT1-AS1, ZKSCAN2, ZKSCAN2-DT, IL4R, XPO6, ATXN2L, AC145285.6, TUFM, RABEP2, KIF22, AC009133.4, MAZ,
PAGR1, SEZ6L2, KCTD13, ENSG00000247735, TMEM219, TAOK2, HIRIP3, INO80E, LOC112694756, TBX6, YPEL3, YPEL3-DT, GDPD3, MAPK3, CORO1A, ENSG00000261416, SMG1P5, ENSG00000273724, CD2BP2, ENSG00000260219, ZNF48, ZNF768, ENSG00000278922, ZNF764, ZNF688,
AC002310.2, PRR14, FBRS, SRCAP, SRCAP-AS1, RNF40, CFAP119, MIR4519, MIR762HG, BCL7C, MIR762, FBXL19, FBXL19-AS1, SETD1A, AC135048.3, STX4, ZNF646, BCKDK, KAT8, AC135050.5, FUS, ARMC5, AC026471.1, RUSF1, RUSF1-DT,
ENSG00000260782, HDIP1, PHKB, ITFG1, SIAH1, TENT4B, CYLD, CYLD-AS1, MIR3181, CHD9, MPHOSPH10P1, ENSG00000261804, IRX3, ENSG00000245694, AMFR, BBS2, MT2A, KIFC3, USB1, ZNF319, MMP15, CFAP20, ENSG00000260927, TK2, CKLF,
CKLF-CMTM1, PDP2, CIAO2B, CES2, TRADD, FBXL8, NOL3, MATCAP1, FHOD1, TPPP3, HSD11B2, AC009061.1, ATP6V0D1, ATP6V0D1-DT, RIPOR1, AC027682.6, CTCF, LOC100505942, CARMIL2, ACD, PARD6A, TSNAXIP1, RANBP10, CENPT, THAP11,
NUTF2, NRN1L, ENSG00000261884, SLC7A6, SLC7A6OS, PRMT7, TANGO6, VPS4A, PDF, NFAT5, MIR1538, NQO1, NQO1-DT, AC012184.1, MTSS2, VAC14, CMTR2, LOC102723786, ZNF19, PHLPP2, AC009097.4, ATXN1L, IST1, DHODH, PSMD7,
PSMD7-DT, GLG1, WDR59, AC099508.1, ZFP1, BCAR1, TMEM170A, ENSG00000261717, TMEM231, AC025287.2, GABARAPL2, KARS1, ENSG00000166848, WWOX, C16orf46, ENSG00000245059, GCSH, ENSG00000260643, ENSG00000284512, MLYCD, OSGIN1, NECAB2, MBTPS1, ENSG00000260018, MEAK7,
CRISPLD2, KIAA0513, ENSG00000289551, MIR5093, GSE1, CLMB, COX4I1, EMC8, FBXO31, MAP1LC3B, ZCCHC14, ZCCHC14-DT, KLHDC4, BANP, ZFPM1, ZC3H18, ENSG00000289151, IL17C, CYBA, MVD, SNAI3-AS1, SNAI3, ENSG00000224888, APRT, LOC101927793,
CDH15, SLC22A31, ZNF778, ZNF778-DT, ENSG00000197912, CHMP1A, SPATA33, CDK10, LINC02166, VPS9D1-AS1, VPS9D1, ZNF276, FANCA, SPIRE2, TCF25, MC1R, TUBB3, AC092143.2, DBNDD1, DRC4, URAHP, GEMIN4, DBIL5P, GLOD4, MRM3,
CRK, MYO1C, INPP5K, PITPNA-AS1, PITPNA, RPA1, SMYD4, MIR212, MIR132, HIC1, SMG6, SRR, SGSM2, MNT, METTL16, CLUH, AC005696.1, TRPV3, CTNS, SHPK, ENSG00000262304, EMC6, TAX1BP3, CAMKK1, UBE2G1,
SPNS2, ENSG00000229782, PELP1, PELP1-DT, MED11, AC091153.4, ZMYND15, CXCL16, PSMB6, CHRNE, PFN1, SPAG7, AC004771.4, KIF1C, INCA1, RABEP1, DERL2, MIS12, MED31, C17orf100, ENSG00000215067, RNASEK, SLC16A13, DLG4, ACADVL,
DVL2, GABARAP, ENSG00000279641, SLC2A4, EIF5A, NEURL4, ENSG00000224647, KCTD11, PLSCR3, TMEM256, ENSG00000262481, NLGN2, TMEM102, CHRNB1, ZBTB4, ENSG00000181222, SENP3, FXR2, WRAP53, EFNB3, ENSG00000288748, ENSG00000288929, NAA38, RNF227, CNTROB,
TRAPPC1, PER1, VAMP2, ENSG00000263620, MIR4521, PFAS, SLC25A35, KRABD2, AC135178.4, NDEL1, PIK3R5, PIK3R5-DT, NTN1, USP43, AC118755.2, SCO1, ADPRM, MAP2K4, RPL21P122, ELAC2, COX10, COX10-DT, HS3ST3B1, TTC19, ZSWIM7,
ZNF624, AC098850.2, AC104024.3, PLD6, FLCN, ENSG00000264187, AC055811.3, MED9, PEMT, AC020558.1, GID4, ATPAF2, ALKBH5, FLII, MIEF2, PRPSAP2, SACK1G, B9D1, AC124066.1, MAPK7, AKAP10, SPECC1, ENSG00000289453, MAP2K3, AC068418.1,
WSB1, MIR4522, LINC03146, PYY2, SARM1, SLC46A1, AC015917.2, UNC119, ALDOC, SPAG5, ENSG00000227543, BLTP2, SUPT6H, SDF2, PROCA1, NEK8, TRAF4, AC010761.2, FAM222B, FLOT2, AC024267.6, DHRS13, TAOK1, AC068025.1, MIR4523,
GIT1, CRLF3, RAB11FIP4, PSMD11, MYO1D, MYO1D-DT, LIG3, NLE1, LASP1, RDM1P5, FBXL20, AC005288.1, CDK12, MIEN1, GRB7, GSDMA, CASC3, RAPGEFL1, RARA, TOP2A, SMARCE1, AC073508.3, EIF1, JUP, P3H4,
FKBP10, NT5C3B, ACLY, CNP, NAGLU, ENSG00000266929, HSD17B1-AS1, PTGES3L-AARSD1, RUNDC1, PTGES3L, VAT1, RND2, DUSP3, MPP3, G6PC3, TMUB2, ASB16-AS1, ATXN7L3, RUNDC3A, SLC25A39, LOC124904009, GPATCH8, C1QL1, NMT1, DCAKD,
PLCD3, ACBD4, HEXIM2, ENSG00000224505, ENSG00000267278, ENSG00000233483, CDC27, EFCAB13, ENSG00000263293, KPNB1, KPNB1-DT, SCRN2, SP6, SP2, ENSG00000264920, CDK5RAP3, NFE2L1, NFE2L1-DT, CBX1, SNX11, CALCOCO2, UBE2Z, ENSG00000248278, ZNF652, ZNF652-AS1,
NXPH3, SLC35B1, AC015795.1, FAM117A, KAT7, DLX4, ITGA3, PICART1, ENSG00000250282, COL1A1, XYLT2, LRRC59, ACSF2, RSAD1, LOC105371824, LUC7L3, TOB1, TOB1-AS1, NME2, MBTD1, TOM1L1, MMD, DGKE, C17orf67, TRIM25,
AC015912.3, SCPEP1, AKAP1, AKAP1-DT, MSI2, ENSG00000286732, CUEDC1, AC015813.4, VEZF1, ENSG00000280233, DYNLL2, DYNLL2-DT, MTMR4, ENSG00000289147, TRIM37, LOC124904039, VMP1, PTRH2, RNFT1, RNFT1-DT, HEATR6, ENSG00000267416, USP32, APPBP2, ENSG00000259349,
PPM1D, BCAS3, ENSG00000267280, TBX2, AC005746.2, METTL2A, MRC2, LOC107985020, TANC2, AC005972.3, ACE, KCNH6, DCAF7, ENSG00000288894, STRADA, CCDC47, DDX42, SMARCD2, AC127029.2, PRR29, ERN1, ENSG00000289957, TEX2, POLG2, DDX5,
CEP95, SMURF2, AMZ2P1, GNA13, AXIN2, CEP112, PRKCA, CACNG4, ENSG00000289877, HELZ, ENSG00000266473, C17orf58, KPNA2, ENSG00000237854, LOC124904048, ENSG00000291214, AMZ2, AC005332.4, ENSG00000290793, AC005332.1, SLC16A6, ARSG, WIPI1, PRKAR1A, ENSG00000227036,
SLC39A11, COG1, VCF1, MTNAP1, GPRC5C, NAT9, SLC38A12, FDXR, HID1, KCTD2, ATP5PD, ARMC7, NT5C, ENSG00000279035, JPT1, MRPS7, GGA3, GRB2, MIR3678, CASKIN2, TSEN54, GALK1, MRPL38, ACOX1, TEN1,
TEN1-CDK3, EXOC7, RNF157, AANAT, UBE2O, RHBDF2, JMJD6, METTL23, MFSD11, SRSF2, SEC14L1, SEPTIN9, SYNGR2, TK1, AFMID, BIRC5, ENSG00000279886, SOCS3, SOCS3-DT, CYTH1, CANT1, ENGASE, CBX2, CBX8, CBX4,
TBC1D16, CCDC40, GAA, EIF4A3, ENSG00000279259, SLC26A11, SGSH, ENDOV, RNF213-AS1, BAIAP2, BAIAP2-DT, CEP131, RENO1, AC110285.5, ACTG1, ENSG00000289182, AC139149.1, FAAP100, HGS, ARL16, P4HB, ARHGDIA, PCYT2, ASPSCR1, CENPX,
RAC3, GPS1, RFNG, FASN, CSNK1D, ENSG00000287737, AC132872.1, LINC01970, HEXD, OGFOD3, CYBC1, AC132938.6, WDR45B, ENSG00000279613, FN3KRP, ENSG00000263063, TBCD, USP14, THOC1, ENSG00000263884, TYMS, ENSG00000176912, YES1, AP000894.4, SMCHD1
